Organism: Homo sapiens
Source: ChEA3 tissue library, liver
Content: genes co-expressed with the factor in samples of this tissue

Co-expressed genes (300):
CREB1, WRN, ZNF845, ZNF460, TMF1, MCPH1, RBM12B, RP11-641C17.3, ARK2N, RP11-687F6.4, RBM15, ALG10, DNAJC27, SHQ1, BIRC6, ATAD2B, RP5-1021I20.4, OBI1, STAG1, RP11-71H17.1, RIC1, OTUD4P1, MCM9, SMG1P6, ANKRD42,
DNAI4, TTBK2, MTERF1, TMEM14EP, HEATR5A, TTC21B, ZNF543, SUGT1, HAUS2, G2E3, ZKSCAN2, ZNF17, MFAP3, NANP, DNAJB13, NOL10, ZNF678, DENND6A, DIS3, RP11-252A24.2, ZNF79, NPHP3-ACAD11, ZSCAN5A, KPNA6, CSNK2A1,
POLK, METTL6, ZNF772, ZNF417, KRT18P31, PLEKHM3, CUL5, VTI1A, SGO1, AP000925.2, ETF1P2, ZSCAN20, USP37, MYCBP2, ERCC6L2, GUSBP1, CASP8AP2, RPL7P32, PIK3C3, NSUN3, TYW3, BEND3, MRPS31P4, PRIM2, LRRC7,
SPTY2D1, ZNF197, WDR89, RP3-354N19.3, CPSF2, PRDM5, AGO2, STXBP5, PALB2, RP11-170L3.4, RNF2, WAPL, DHX57, C3orf38, PUS7L, TSTD3P, ZNF555, CSNK1A1, AC007283.4, LCORL, RANBP2, RP11-119F19.4, RP11-173A8.2, STXBP4, CSNK1G1,
FER, KIAA1143, ST13P10, KIF27, EFCAB3, TMPPE, INO80D, FBXL13, KDM4D, RAD9B, ZFAT, TMSB4XP6, INSL6, PTTG1P1, LRRC37A17P, RP11-201O14.1, LRRC63, RNF169, PSMA2P1, ANKRD18CP, ZNF518A, USP49, HMGB3P14, NBEA, SMG1P2,
ZNF813, CDC14A, RIF1, FAM228A, PIKFYVE, GAN, SAP30, RAB11FIP2, DNM1P51, PBRM1, CTD-2179L22.1, GPATCH2L, CTC-250P20.2, FAM20B, FBXW8, PPP6R3, LRRC37A15P, TAF1, ZNF583, PCF11, MGAT2, CSPG4P11, RGPD8, KDM5A, SASS6,
PTEN, TAS2R31, TASOR, FAM86HP, UBE2Q2P2, SEPTIN14P8, AC092835.2, PARGP1, ZNF322, MRPS31P5, DNAJB8, FSBP, SMIM35, UVRAG, GJA1P1, CERS6, SPTLC1P1, RP11-225N10.3, ZDHHC20, ZNF717, RP11-479I16.2, RP11-15H20.8, BEND3P3, WDR70, RP4-714D9.4,
SUGT1P3, GRPEL2, DNAJC13, GNB4, RP11-849H4.2, RPL23AP17, TMEM260, HSPE1P11, CTD-2116N17.1, SMARCE1P1, MATN1, CEP295, LINC01347, ZNF267, ZNRF2P2, ZNF101P2, HMGB1P14, TAS2R12P, ZNF573, TTF2, BMS1P2, PARG, ZNF19, CSPG4P10, AC006116.20,
EDRF1, SCG3, NT5C1B, GBGT1, ZNF586, AASDHPPT, UBR1, RP11-18B3.3, RP11-551L14.4, SPIN4, PSMD10P1, ZNF551, SLC8A1, RPS4XP16, TPTE2P5, MYLK4, EIF2AK3, ZNF286B, ARHGAP11B, ASXL2, RP11-611O2.3, CRNKL1, TRPV5, MTHFD1P1, RP11-812I20.2,
SUGT1P2, LRP2BP, CLASP2, RP11-603K19.1, NPM1P26, ANKRD18EP, MAGI2, KIAA0825, PHF3, PDPR, SRBD1, LRTM3, PRPF18, HECTD1, CTD-3105H18.18, OR7E59P, FAM151B, ATM, APC, TASOR2, HLA-DPB2, RP5-966M1.7, CENPN, RP11-174O3.3, RP11-95I19.2,
TRMT44, UHRF2P1, HAPSTR1, STAM, WDFY3, CTB-79E8.3, VPS13A, HTRA4, ZNF28, GUSBP9, ERCC8, XXBAC-BPG181B23.6, RP11-65B7.2, PLCG2, RPL23AP81, PAX9, VDAC1P8, ZNF286A, PDE12, PHB1P12, RP11-275F13.3, SLC30A5, CDC40, SPDYE5, MAP3K4,
RP11-458D21.5, RP11-1023L17.1, RIOX1, CEP192, ZNF850, TMEM67, RP11-425L10.1, PRICKLE2, BRAF, P2RY1, AC005086.3, PDPK2P, HSPD1P11, RIMBP3C, RP11-372E1.7, RP11-641C17.4, LRBA, TAOK1, ST3GAL2, GIGYF2, COL19A1, DISC1, ZCCHC18, URB2, ZNF264

Transcription factor: ZNF805 (zinc finger protein 805)
